Igfbp2
Mus musculus, miEAA, NPInter mature

microRNAs (12):
- mmu-miR-130b-3p
- mmu-miR-138-5p
- mmu-miR-149-5p
- mmu-miR-1904
- mmu-miR-1930-5p
- mmu-miR-369-3p
- mmu-miR-466l-3p
- mmu-miR-599
- mmu-miR-671-3p
- mmu-miR-692
- mmu-miR-760-3p
- mmu-miR-770-3p
